Organism: Saccharomyces cerevisiae S288C
Source: Gene Ontology annotations
Aspect: biological process
Evidence codes: IBA biological aspect of ancestor; IEA electronic annotation; IGI genetic interaction; RCA reviewed computational analysis

Genes annotated directly (9):
- PDC1 (indolepyruvate decarboxylase 1): involved in, IGI with ARO10 PMID:12499363; IGI with PDC6 PMID:12499363; IGI with PDC5 PMID:12499363; IEA; 1 more
- BNA5 (kynureninase): involved in, IEA; IBA; RCA
- BNA2 (dioxygenase BNA2): involved in, IEA; IBA; RCA
- BNA4 (kynurenine 3-monooxygenase): involved in, IEA; RCA
- ARO10 (phenylpyruvate decarboxylase ARO10): involved in, IGI with PDC6 PMID:12499363; IGI with PDC1 PMID:12499363; IGI with PDC5 PMID:12499363; IEA; 1 more
- BNA1 (3-hydroxyanthranilate 3,4-dioxygenase): involved in, IEA; RCA
- PDC6 (indolepyruvate decarboxylase 6): involved in, IGI with ARO10 PMID:12499363; IGI with PDC1 PMID:12499363; IGI with PDC5 PMID:12499363; IEA; 1 more
- BNA7 (arylformamidase): involved in, IEA; RCA
- PDC5 (indolepyruvate decarboxylase 5): involved in, IGI with ARO10 PMID:12499363; IGI with PDC6 PMID:12499363; IGI with PDC1 PMID:12499363; IEA; 1 more

Genes annotated directly: involved in, RCA (13):
- ARO8 (bifunctional 2-aminoadipate transaminase/aromatic-amino-acid:2-oxoglutarate transaminase)
- ARO9 (aromatic-amino-acid:2-oxoglutarate transaminase)
- ADH3 (alcohol dehydrogenase ADH3)
- QNS1 (glutamine-dependent NAD(+) synthetase)
- ADH5 (alcohol dehydrogenase ADH5)
- NMA2 (nicotinamide-nucleotide adenylyltransferase NMA2)
- BNA6 (nicotinate-nucleotide diphosphorylase (carboxylating))
- SFA1 (bifunctional alcohol dehydrogenase/S-(hydroxymethyl)glutathione dehydrogenase)
- ADH4 (alcohol dehydrogenase ADH4)
- NMA1 (nicotinamide-nucleotide adenylyltransferase NMA1)
- ADH2 (alcohol dehydrogenase ADH2)
- ADH1 (alcohol dehydrogenase ADH1)
- BNA3 (kynurenine--oxoglutarate transaminase)

GO term: L-tryptophan catabolic process
The chemical reactions and pathways resulting in the breakdown of L-tryptophan.
Identifier: GO:0006569
Synonyms: tryptophan breakdown; tryptophan catabolism; tryptophan degradation
Parent terms: is a amino acid catabolic process; is a aromatic amino acid catabolic process; is a indole-containing compound catabolic process; is a proteinogenic amino acid catabolic process
